# SLC26A9

Organism: Homo sapiens
Source: Harmonizome dataset Pathway Commons Protein-Protein Interactions
Set type: interacting protein
Association: protein-protein associations from low-throughput or high-throughput protein-protein interaction data
Measurement: association by data aggregation

solute carrier family 26 (anion exchanger), member 9. This gene is one member of a family of sulfate/anion transporter genes. Family members are well conserved in their genomic (number and size of exons) and protein (aa length among species) structures yet have markedly different tissue expression patterns. The product of this gene is a highly selective chloride ion channel regulated by WNK kinases. Alternative splicing results in multiple transcript variants encoding differing isoforms.[provided by RefSeq, Dec 2008] (NCBI Entrez Gene Database, 115019)

Genes (1):
ATP4A

Link: http://www.ncbi.nlm.nih.gov/gene/115019
